Gene set: TBP CH12.LX mm9
Species: Mus musculus
Database: Enrichr library ENCODE TF ChIP-seq 2015
Set type: target genes near binding peaks of a transcription factor in ChIP experiments
Resource: http://genome.ucsc.edu/ENCODE/downloads.html

Genes (2000):
Gcat, Exosc2, Aup1, Gprasp3, Tbc1d8b, Mdh1, Cyp51, Pank3, Zbtb45, Eif4a3, Zfp84, Prps1, Slc9a1, Noa1, 4930520O04Rik, Aqr, Tmem19, Slc25a37, Ift172, Zfp180, Ube2d-ps, Pcgf2, Id1, Timm44, Stk17b,
Simc1, Copa, Aurkb, Tnfsf15, Atp7a, Fanci, 3110056K07Rik, Mrpl50, Rpl10, Gm5134, Selenos, Atad3aos, Zcchc10, Wdr44, Rps2, Setd4, Pex11g, Tmod3, Etfrf1, Tmem86a, Gpsm3, Atg7, Zfp608, Znhit6, Rab33b,
Gm805, Gm5643, Snrpe, 2410004B18Rik, Hspe1, Rpl30, Serhl, Ost4, Gm10033, Zfp429, Kcnk5, Pdrg1, Helb, Rwdd4a, Dnajc30, Tubgcp3, Mta2, Rpap2, Txnrd2, Ccdc40, Hmgn2, Tefm, Chaf1a, Rps21, Mrpl27,
Pcyt1a, Nthl1, Slc25a53, Pusl1, Ik, Unc50, Pycr2, Cd69, Ints1, Slc39a1, Polh, AI462493, Nfatc2, Zscan29, Zmym1, Dhx30, Rrm1, Il6, Sap30bp, Tmem33, Fgd2, Rnf138, Pphln1, Dzip3, Ccz1,
Myb, Rad50, Chid1, Tpmt, Gatad1, Mtfr2, Abhd17a, Cog8, Mettl25b, Csgalnact2, Abracl, Snrnp27, Tmem219, Cdkn2aip, Zfp94, Sdha, Prdx3, Eeig1, Tmem198, Taf8, Fxr1, Cdk2, Smarcal1, Ctsa, Topbp1,
Lasp1, Alkbh8, Cutc, Pcyt2, Trak2, Ndufaf2, Qsox1, D8Ertd738e, H4c11, Aamdc, Snai2, Fam199x, Ctnnb1, Taf1c, Far1, Arrdc2, Pnpla2, Znhit2, Atg16l2, Casd1, Zfp938, Swi5, Ccno, Cstpp1, Slc12a2,
Rnaseh2c, BC056474, Ythdf2, Psd4, Ints6l, Ly96, Mir1932, Hgh1, H1f4, Med27, Pbdc1, H2-Q6, Smim8, Csde1, Plrg1, Cotl1, Tsen34, Clcn7, Fiz1, Vps4a, Il10ra, Rps15a, Dph7, Cldn12, Ankra2,
Taf6l, Epha4, Rfc2, Terc, Pou2f1, Micos10, Mrps10, Vps50, Relt, Atxn10, Gtf2e1, Sdr39u1, Bcl2l12, Thoc5, Zfp668, Dhx58, Mrps30, Csnk1d, Papolg, Llph, Zmiz1, Dtx2, Fbxo22, Mphosph8, Rpl7,
Tubb3, Rad9a, Mmab, U2af2, Bak1, H2aj, Mafb, Xpo4, Snx32, 2810454H06Rik, Gstp1, Clec2i, Slc30a1, Ints5, Skic8, Asnsd1, Hmga1, Alg8, Aurkaip1, Tfcp2l1, Entpd7, Bkgd, Slc9b2, Ppil4, Klf10,
Csnk1g3, Ist1, Prkca, Zfp282, Snhg9, Atad5, Tap2, H2ac25, Amer1, Lxn, Kdm2a, Spout1, Rsl1d1, Cmtm6, H4c1, Tfpt, BC029214, C1qbp, Tob2, 4930465K10Rik, Pnpla3, Ncf1, Dennd10, Dpp8, Cfap36,
Ehd3, Cbx8, Tdrd3, A4galt, Pycr1, 8430429K09Rik, H1f3, Fbxl18, Myo19, Trim56, Dnajc1, Sirt1, Ranbp10, Gsto1, Dctn5, Yeats4, Nap1l2, Rabggta, Bpnt1, 3110045C21Rik, Bin2, Bcl11a, Ddx54, Tpcn2, Cd320,
Nudt21, Gm1647, Mmp17, Tsr3, Dedd, Psma3, Slc72a1, Zfp85, Zfp26, Nat9, Tor1b, Rbm25, Atf7, Fnta, 2810029C07Rik, Osbpl7, Fto, Vps39, Jak3, N4bp2l1, Sltm, Alas1, Bhlhe40, Emc10, Impact,
Med7, Rpusd2, Tmem134, Mir1983, Fam193a, Ctnnbl1, Sf3b6, Gata3un, Plekha4, Mrpl45, Ppfibp2, Cript, Sh3bgrl3, Cpm, Senp8, Fam107b, Wdr77, 5730405O15Rik, Atraid, Bcdin3d, Adipor1, Mif, Tmed9, Btn1a1, C130036L24Rik,
Mx1, Echdc3, Urod, Vps45, Sharpin, Idh3g, Snhg20, Chchd7, Mt1, Fmo5, Ube2q2, Itm2c, Cebpb, Sac3d1, Slc2a1, H2-Q5, Orai3, C87436, Ccnb1, Ndufab1, 9430018G01Rik, Flad1, Lyrm2, Zfp420, Chpf,
Rpl19, Pepd, Gpaa1, Eno4, BC035044, Ppp1r16b, Smg8, Bdp1, Lsm14b, Pet100, Cdc5l, Tmem242, Anapc5, Ssbp1, Rpl37a, 2410002F23Rik, Tnf, Zfp275, Ezr, Srp68, Ptrh1, Ddx50, Ddit4l, Rnf41, Ipp,
Rnf170, Tnfsf14, Plin2, Fip1l1, Alg1, Snapc4, Crim1, Ctu1, Ly6d, Smarcd2, Mocs2, Pqbp1, Nmrk1, 4930455D15Rik, Vps37a, Vps52, Rnf25, Il1rap, Hsdl2, Sdhd, Sowahc, Chrac1, Cyp4f16, Entpd6, Fra10ac1,
1700096K18Rik, Rad54l, Osgepl1, Ska3, 2310034G01Rik, Il10rb, Shld2, Tmed4, Blzf1, Coa8, Acot7, Fggy, Slc35h1, AU022252, Zfp251, Nup43, 4930563E22Rik, Plod1, Dgke, AW209491, Ngrn, Marchf3, Stambp, Atp2a2, Top1,
Sarnp, Zfp781a, Meak7, Tvp23b, Cyth4, Antkmt, Zfp954, Pmpcb, Naip7, Blvra, Zfp248, Cnot10, Micos13, Gm5124, Cst3, Parp1, Abcc5, Nedd1, Gm9895, Tbc1d25, Pidd1, Tiam2, Rpl36, Mir425, H4c6,
Trafd1, Ptcd3, Polr3k, Cyria, Psmb6, Ndufa3, 5830428M24Rik, Drc10, H2bc6, Mdfic, Opa1, Lamp2, Ralbp1, Cd2bp2, Dhrs9, Wdr73, Kyat1, Commd9, Ttc33, Spryd4, Usp44, Gm5547, Psmd10, Padi3, Nsrp1,
Abl2, Mylip, Pou4f1, 1700030K09Rik, Rab2b, H1f5, 4833418N02Rik, Mbip, Tbc1d22b, Wbp1, Becn1, Srsf5, Irf2bpl, Cdk10, Prdx1, Cacfd1, G2e3, Fbxo38, Lsm7, Myo5a, Sh3tc1, Zscan26, Card11, Eef2kmt, H2bc3,
Sec24a, Nufip1, Bag6, Clybl, Clk1, Senp3, Pprc1, Slc38a2, Mrps31, Gtf2h3, Gm15545, Anapc10, 1110019D14Rik, Irak1, Hprt1, Itgb3bp, Rpl36a, Golga5, Ap3m1, Nrarp, Tfb2m, Ebi3, Fgfbp3, Lta, Ddx52,
Slc35f6, Snx3, Nit2, Lax1, Mrps14, Asb1, Rab11fip4os1, Smim7, Rbl1, Otud7b, Tmem60, Nagpa, Arl6ip4, Trmt10b, Anp32e, Mdm4, Gtf3c3, Mrpl18, Smu1, Pcgf1, Wdr45b, Slirp, Naaa, 2310033P09Rik, Mydgf,
Gm38431, Psmd8, Slc38a9, Grap, Spdl1, Midn, Mrpl15, Snrpa1, Sdhc, Ascc2, Ndufa8, Wdr24, Park7, Rras2, Faap100, Slc10a3, Sin3b, Trmu, Atp5f1c, Cdkl4, Ube4a, Tatdn1, 5430402O13Rik, Pradc1, Zc3h4,
Dleu2, Cfap20, Mrpl21, Ngly1, Vrk2, Alkbh1, Zfp784, Pdss2, Cers5, Commd4, Nat2, Slc68a2, Xaf1, Jup, Nle1, C530005A16Rik, B4galt3, Snhg3, Ccnk, Eftud2, Rmi2, Cdc25b, Mcph1, Tmem192, Fbxw5,
Slfn2, Ftl1, Bid, Lsm5, Fam111a, Cpne3, Gm6787, Usp19, Inca1, Mterf4, Fli1, Pus3, Timm10b, Gm15772, Mtmr9, Pdlim7, Eif2ak1, Mageb3, 1700105P06Rik, Usp21, Runx3, Klrd1, Amacr, Slfnlnc, Dele1,
Mrps18a, Lpxn, Mrps17, Ticrr, Nelfcd, 1700001G17Rik, Gmps, Prpf6, St6galnac4, Pi4kb, Bop1, Cip2a, Mgat5, Higd2a, Inpp5d, Phyh, Dhx37, Casp9, Ddx11, Uchl5, Ndufa1, Mtif2, Tcp11x2, Mrnip, Pdcd7,
Bet1, Zfp971, 4931414P19Rik, Lyn, 2900009J06Rik, Bin3, Sco2, Dhx35, Ep300, Orc2, Trmt6, Rpusd3, 1110038F14Rik, Ccl22, Ipo9, Slc66a1, Dpp3, Nap1l1, Cited2, Atp5me, Bax, Nceh1, Etfa, Zpr1, Tbcd,
Polr2g, Pank4, Uhmk1, Ssu72, Zfp213, Bst2, Pex14, Dnajc11, Akr7a5, Mir1931, Fcrl1, Lrpap1, 1700037C18Rik, Med8, Hypk, Zfp947, Phtf1, Mtf2, Gapt, Sec22a, Wwtr1, 4930578M01Rik, Zfp81, Coa3, Pithd1,
Cers4, Noc3l, Cry2, AI846148, Dglucy, Thada, Emc3, Sumo1, Sys1, Gdpd1, Eif2s2, Alg10, Haus5, H2-T11-ps, Calhm2, Zng1, Timm23, Prpf38a, Cstb, Gpr19, Airim, Tomm5, Htra2, Cnep1r1, Calcrl,
Tmem68, Smpd1, Pgghg, Klhl18, Ctla4, Noazfp, Aldh3a2, Hif1a, Mafk, Gbf1, Zfp763, Get4, 9130401M01Rik, Hemk1, Mindy3, Pik3c2a, I730030J21Rik, Dusp16, Kdm5b, Engase, Zscan12, Abcf1, Psmd7, BC037034, Haus4,
Cmc1, H2-T23, Ddx60, Zfp367, Zfp867, Gm14403, Mcm3ap, 9330159M07Rik, Gm14326, Spata33, Gmfb, H2-Oa, Atf6b, Fgl2, Eif1b, Wdr53, Nsdhl, Tnfaip6, Atox1, Olfm4, 2900076A07Rik, Trim11, Nckap1l, 4632428C04Rik, Nlrc4,
Ndufb9, Eif2s1, Zfp119b, Cdkl5, Zfp12, Mrm1, Snrnp35, Cox5b, Retsat, Airn, Pex3, Eif6, Hps6, Tubgcp6, Nsfl1c, Cd151, Stag2, Ubiad1, Bola1, Gemin7, Cfap119, Washc4, Haghl, Nedd9, Pot1a,
Chmp1b, Iars1, Tmem179b, Plcb2, Uqcrc1, Vps53, Polr3c, Tsr1, Snap23, Arpc3, Emc6, Snx1, Phc3, Ccdc43, Ndufa10, Gmnn, Epb41l2, Psat1, Eif2b3, Nudt13, Hint3, Tardbp, Zfp712, Ube2e1, Champ1,
Hbp1, Acap3, Pdcd11, Rbis, Hoxa1, Mrfap1, Hmgxb4, Zfp14, Cdpf1, Hsd17b8, Ccdc167, 4921536K21Rik, Chd6, Nkiras1, Rpl17, Inka2, Otud6b, Pex6, Mrps33, Mrpl14, Lars1, Aldh9a1, Rpain, Gpkow, Junb,
Zfp850, Dhx16, Stambpl1, Ddost, Ndufb3, Egr1, Aldh1a1, Cdc40, Klf4, Casp8ap2, R3hcc1, Bag5, Nom1, Bacc1, Pou2af1, Aamp, Rnpc3, Ssbp4, Rab43, Parg, Trmt61a, Pole4, Slc5a3, Tspan31, Snrnp25,
Mxra8, Gba1, H4c12, Zfp68, Fbl, Mx2, Tceanc2, Fam43a, Eif2b4, Polr2d, Foxred1, Exoc3l, 2410012E07Rik, Ahcy, Mtch1, Psap, Ciao1, Tpra1, Pgam5, Rrp7a, Gpx4, Idh1, Mtg2, H3c2, Mrps18c, Mutyh,
Farsa, Kdm4d, Faf2, Ssna1, Chmp1b2, Foxo3, Arhgap45, Stoml1, Nicn1, Rbm12, Tinf2, Mrpl37, Psme3ip1, Rpl4, Lrig2, Zfp235, Vegfa, Tmem158, Psenen, 1110065P20Rik, Tbc1d16, Magoh, Nip7, Sra1, Six1,
Clpb, Zmpste24, Api5, Lmo7, Rnft2, Rnasek, Surf2, Pgrmc1, Pih1d1, B230119M05Rik, Fkbpl, Plekhb2, Klhl9, Scaf4, Rpa3, Acp6, Snrpd3, Nxt2, Lin9, Rb1cc1, Ptpn2, Thumpd1, Med18, Zfp54, Faf1,
Actr5, Fibp, Mtpn, BC030867, G730013B05Rik, Tep1, Slbp, Sirt4, Srgn, Ntmt1, Ptges2, Arhgap19, Rpusd4, Samd9l, Aff3, Rtca, Mrpl57, Idh3b, Gm10052, Ints4, Tmsb15b1, Sgo1, Anp32a, Smpd4, Mir718,
Gm6644, Fancd2, Zfp930, Pcnt, Ccdc57, Paics, Oxct1, Phykpl, 2810013P06Rik, Cisd3, Elmod2, Klhl11, Cd274, Scarna2, Tceal9, Macroh2a1, Id3, Prpf18, 1700113A16Rik, Ggta1, Atg12, Ormdl1, Shkbp1, Cox6c, H3c11,
Tfe3, R3hcc1l, Srek1ip1, Lars2, Traf3ip3, Zbp1, Hcfc1r1, Zfp69, 6230400D17Rik, Ankib1, Csf1, Drg1, Ndrg1, H2ac8, Cdkn2c, Trim30d, Neu1, Gid4, Timm29, Ogg1, Scly, Wdr36, Sat1, Zfp36l2, Aar2, Pou2f2,
Pfdn1, 2310022A10Rik, Mlst8, H3f3b, Uqcr11, Ndufs4, Ppwd1, Ppcdc, Rassf7, H4c16, H3c3, Dtd2, Rad51d, Lss, Dubr, Baz2b, Atp6v1f, Gimap6, Ndufb10, Angptl4, Cdc42se2, Snapin, Lman2, Arl13b, Ext1,
Ces2c, Lrrc51, Pigw, Gart, Pstpip1, Cwc15, Gnpda2, Rpl14, Mrpl49, Fam219b, Hmox2, Pbxip1, Hyls1, Cpox, Rps15, Efhd2, Rasl11b, Hsd17b10, Tmem256, Trim33, Haus2, Akt2, Gm14634, Ppp1r2, Exog,
Acbd3, Nit1, Gm12191, Zfp580, Marchf2, Dbnl, Eif4a1, Tpgs1, Zfp51, Rpl38, Tomm20, Mrpl4, Ndst2, 4930549G23Rik, Polr1c, Hpdl, Zfp512, Dhfr, Knl1, Wdr27, Acadsb, Zfp7, Cox15, Mbtps1, Syngr2,
Wdr55, Fhl3, Pik3cg, Kmo, Cenpt, Zfp568, Dmac2, H4c9, Mrpl54, Mrpl36, Exosc9, Polr3h, Fam219a, Capn7, Plod3, Dido1, Dcaf8, Zfyve19, Ighmbp2, Cmtm3, Camsap1, Rbm19, Ice2, Gtse1, Tmem126a,
Ndufa6, Lgals9, Mcoln2, Twnk, Cnnm2, Gpank1, Elp2, Rnu12, Slc25a46, Paox, Bclaf1, Nudcd3, Krit1, Slc19a3, Cby1, Gabarapl1, Ubxn4, Zfp956, Slc39a7, Myo1e, Nmi, Gm2518, Nudt7, Nfx1, Emc8, Sars2,
H2-T10, Smyd5, Katnal2, Cdc7, Inip, Oip5os1, Txnl4a, Scand1, Tmem71, Lpin1, H2-DMb1, Dcp2, H3c4, Tstd2, Rtn4, Pms1, Zfp747l1, Wdr18, H2-Q8, Rubcnl, Garin5a, Ndufa12, Sil1, Pfdn2, Cpt2,
Anxa4, Nup62, Elp4, Mrpl22, H1f1, Cops8, Spata2l, Mst1, Mrpl28, Sp2, Sec22b, Rbm12b2, Dnph1, Rhebl1, Trim12c, Lrrc40, Mrpl58, Isyna1, Aasdh, Anapc16, Mtcp1, Mir148a, Nudt16l1, Smim26, Naxe,
Hif1an, Gpbp1, Alyreffm1, Churc1, Spty2d1, Dhrs1, Etv3, Them4, Rpph1, Riok1, C030016D13Rik, 1600012H06Rik, Afg3l1, Asb6, Naa15, Nid2, P2rx1, Poln, Apool, AI506816, Mmut, Oxa1l, Ccdc51, Tlnrd1, Pif1,
Ptpn18, Dcp1a, Slc35a3, 1500015A07Rik, Malat1, Rint1, Rgs19, Acer3, STRA13, Rbm14, Bcl2a1a, Slc43a3, Bms1, Foxo1, Zdhhc24, Zfp346, Zfp414, BC029722, Tnfrsf23, Ndufaf1, Rab11fip1, Zfp329, Gm20337, Stard8, H1f2,
Trap1, Dync1h1, Ccdc85b, Selenok, Was, Id2, Mtr, Tedc2, Afap1, S100a11, Rpl26, Grpel2, Mrps22, Kif5b, Adm, Scnm1, Zfp445, Sdhb, Trip11, E2f6, Auh, Snhg17, Rabif, Klhl6, Arhgdib,
Armcx4, Rabac1, Man1b1, D17H6S53E, Tmem175, Usp24, Cpne1, Mical1, Tmem234, Nipsnap3b, Sumf1, Srsf11, Zbtb21, Tnfrsf8, Tcf12, Tmed5, Gm9920, Ppdpf, Fbxl20, Eif5, Ndufb2, Csnk2b, Esd, H2-Q9, Cox6b1,
Spg11, Fndc3a, Cabin1, Naip5, 1700125G22Rik, Mesd, Csn3, Tnip1, Edc4, Ttc39c, Mir5122, Eif5a, Ccdc71l, Fam120b, Glrx, Mrpl44, Tmem106b, Babam1, Mettl4, Pard6a, Nfkbib, Tubg1, Map10, Mrpl16, H3c10,
Aimp2, Trappc9, BC004004, H2-K2, Zrsr2, Lsm3, Txlna, Zfp984, Selenot, Nppc, Pdp2, Cyp20a1, Serinc1, Slain1, C030006K11Rik, Puf60, Raver1, Dhcr24, Dhx9, Kifbp, Thop1, Dennd4a, Degs1, Ints12, Tmsb15l,
Taf7, Pop7, Tubb2a, Mtfr1l, Pnrc1, Slc29a3, Rmrp, Llgl1, Suv39h2, Tmem208, Rgs1, Tmsb15a, Gm20756, Clcn4, Fam133b, Elp1, Ikbkg, Srprb, Polr1e, Tmem18, Gpalpp1, Isoc2a, Cd22, Rhov, Hnrnpa1,
Ndufc2, Tbc1d32, Ccdc137, A930005H10Rik, Atp5mf, Polr1b, Mto1, Pgm2, Prmt7, Zup1, Galk1, Itpa, Sun2, Bphl, Kidins220, AU040320, Zcrb1, Prpsap2, Zfp62, Utp25, Baiap2, Trib1, Morc3, H4c14, Jmjd4,
Pdzd11, Bcap29, Mrpl40, Polrmt, Ppie, Mtrr, Polr2j, Mad2l1bp, Pcna, Ncbp2as2, Rnf214, Htt, Ralgapa1, Uqcc2, Ints9, Zfp142, Rad51c, Rnf123, Rmdn3, Cdc23, Lmna, C1galt1c1, Gnai2, Man1a, Zcchc17,
Psmb9, Rab24, Neu3, Nudt6, Atrip, Atp2a3, Plau, Arid5a, Cfap96, Rpl39, Polr2i, Tbrg4, Prelid1, Galk2, Mapkapk3, Fam98a, Commd8, Ubox5, Senp5, Cad, Preb, Tbc1d7, Ifi27, Gm15850, Atpaf2,
Ghitm, Pim3, Rbm8a, BC026590, Ddx17, Jmjd8, Synj2bp, Acyp1, Polr1h, Lrrc58, Rhoa, Nup133, Cyp4f18, Tmem14c, Mir1893, Nipbl, Irgq, Diablo, Dnajb2, Ddx55, Hmgcl, Vasn, Ddx51, Lmf1, Zfp418,
Chmp5, Polr3a, Prodh, Hmmr, Bcl2l11, Slc2a6, Fbxw10, Chm, Rbm6, Primpol, Pisd, Tespa1, Fuca2, Chlsn, Cyc1, Ints13, Bub3, H4c4, Jagn1, Tmbim6, Fbxw8, Dpcd, Tsen2, Gm5464, Acss2,
Bpi, Itga3, Socs1, Gm4890, Snhg26, Get1, Thrap3, Naa25, Ndufc1, Fastk, Ggact, Irf3, Necap2, Tonsl, Coq8b, Sdad1, 4933430I17Rik, Ercc6l, Il17ra, Gpatch2, 2610005L07Rik, Kpnb1, Mrps6, Mon2, Mmadhc,
Dancr, Srpk3, Fam229b, Nol11, Gpr132, Prrc2c, Pdcl, Ints10, Zfp747, Shcbp1, Spin4, Ercc8, Cd81, Tubg2, Sephs2, Zfp456, Recql4, Polk, Spcs2, Ghdc, Mis18a, Lyar, Pagr1a, Nfkbia, Cybb,
Cwc25, Nfatc1, Slf2, Chchd2, Rictor, Jak1, Gm11110, 2810021J22Rik, Arc, Csrp2, Slc39a9, Atf4, Foxo4, Taldo1, Slc6a6, Errfi1, Smc2os, 6330418K02Rik, Ppan, Bud31, Trdmt1, Slc25a20, Abcb1b, 6330549D23Rik, Gabarap,
Sike1, Dsn1, Ly9, H2ac4, Cox7a2l, Themis2, Imp3, Gm4013, Trir, Agps, Nme6, Zfp770, Gnl2, Maged1, Mrpl53, Abtb3, Ier5l, Zfp369, Uck1, Wdr82, Abcb8, Tmem191, Gbp5, Psmd9, Fbxo34,
Fam117b, Trim32, Vwa5a, Naxd, Oxld1, H2-Q7, Tmed3, Mtnap1, Cops7b, Avil, Slc38a6, A930007I19Rik, Mreg, Miip, Nupr1, Cited4, Igbp1, Slc25a33, Ttf2, Adprs, Hira, Acox1, Aprt, Ankrd39, Exosc6,
Ttll13, Tax1bp3, Kif2c, Trim21, Pkd1, Atad2b, Slc25a44, Dcaf11, Amn1, Helz2, Myo1f, Nars2, Psmb7, Gcdh, Abhd14b, Ess2, Dynlt1b, H4c2, Wdr74, Mocs1, Rnft1, Rpl23, Spopl, Ambra1, Gtf2a1,
Nop10, Mir1955, Phpt1, Ddx27, Mipep, Pitpnc1, Ercc5, Zc3h10, Tmem223, A630089N07Rik, Eef1d, Ltap1, Ttc5, Cdnf, Rgp1, Tln1, Plac8, Hdac2, Mbd1, AK010878, Arl5c, Thoc2, Sesn1, Tmem165, Zfp688,
Cnr2, Ppp4r3a, Grhpr, Zfp182, Polg2, Prorsd1, AW146154, Pcdhb16, Mcm2, Sbno2, Tsc2, Spryd7, Endog, Gbp2, Pkd2l2, Nt5c3b, Dnase1l1, Zfp1005, E2f5, Rpp38, Kdm5d, Jpt2, Krr1, Fosb, Golga3,
Ppp1r15a, Lnx2, Ndrg4, Mrps15, Tlr9, Mitd1, Psmg2, Rbm10, Rbm3, Ndufs2, Kcnq1ot1, Nphp4, Atp5mj, Ndfip2, Gsdmd, Timm21, Fam185a, Gch1, Clspn, BC049762, Dbr1, Zfp146, Chek2, Fpgs, Kcnab2,
Sema3g, Cinp, 4930412C18Rik, Nhp2, Zbtb3, Tubd1, Ttc7, Strada, Ift80, Dnaja4, Ephx1, Gm20604, Il2rb, Zfand1, Psmd4, Zfp706, Mavs, Nae1, Parn, Nsmce3, Snrk, Hic2, Yrdc, Atp5pd, Zfp292,
Cog6, Txnip, Pnpo, Bloc1s2, Ttll12, Rrp36, Cks1b, Cops7a, 9230114K14Rik, Dpm2, Zfp932, Serpini1, Sugp1, Tnfrsf12a, Sir2l1, Actg1, Mfng, Ercc4, Rpl37, Crkl, Irf1, Exoc8, Zfp935, Tomm34, 3300005D01Rik,
Gatd3a, Pigq, Txndc17, 2210016L21Rik, Kpna6, 4933439K11Rik, Pdxk, Frg1, Ccdc93, Arpp19, Mettl8, Fcgr4, Ncbp2, Ubxn11, Nop58, Med28, Mybl2, Anxa5, Stom, 1700012D01Rik, Tor1a, Rps27rt, Pdcd5, G6pc3, Ubxn8,
Sod2, Max, Itch, Marcksl1, Lsm2, Tsr2, Wsb1, 5830454E08Rik, Washc3, Gm7008, Bub1b, Rraga, Ca12, Pigyl, Tram1, Plagl2, Zfp40, Bbx, Cdk5rap3, Rabgap1, Drosha, Eif3i, Sfr1, Rhot1, Slc25a10,
Atxn7l3b, Necap1, Exo5, Il4i1, Taf3, Cdan1, Abraxas2, Dhdh, Prkab1, Rpl6, Mrps28, Fmr1os, Marf1, Iqce, Hspa5, Wasf2, Galnt4, Iftap, Sec23ip, Bambi-ps1, Armc8, Irgm1, Xbp1, Higd1a, Riok2,
Rab23, Rad52, Tgds, Alkbh5, Dynll1, Exoc5, Pnpt1, Ndufaf8, Acad12, Ccdc191, Psmd3, C330018D20Rik, Vpreb3, Helz, Uqcr10, Ythdc2, Sec13, Ube2v2, Vps33b, Cox7c, Fam91a1, Rpap1, Phf11a, Rps27, Pigl,
Ip6k3, Ddx47, Fbxl12os, Adck2, Uqcc5, Gde1, Gm13544, Xlr4c, Fos, 6820431F20Rik, Aars1, Vps11, Ptpn9, Tcam1, Ndufb8, Insr, Rbm38, Lias, Naa38, Ppox, Pola2, Gnptg, Dad1, Nop9, Trit1,
Adsl, Rpp25l, Washc2, Ccdc69, Supt20, Irf8, Yod1, Vgf, Nmnat1, Smarce1, Plk2, Atp5f1a, Mtfp1, Lipg, Bard1, Ptpa, Snrpb, Lap3, Nup155, Ube2t, AI480653, Bcl2a1b, Pbk, Luc7l, Pcmtd2,
Oas1c, Snu13, Eaf1, Sbds, Trim34a, Fgfr1op2, Micu1, Ptpra, Shmt1, Snupn, Elp6, Dph2, H13, Mfsd2a, Klhl24, Rdh11, Cdc45, Vmn2r29, Kctd5, Ing5, Rgs4, Mnat1, Serpine1, Zfp386, Bnip1,
Mkrn3, Mtres1, Phf8, Plekhm3, Prox2, Pfas, Cd19, Dnaaf10, Rbm34, Cwf19l2, Trappc4, Dck, Larp4b, Pars2, Plekho2, Spata17, Bcl2l13, Nsl1, Ovca2, Edc3, Vps33a, Zfp760, Gmppb, Adgre1, Tyw3,
Mrpl38, Serac1, Prim2, Thyn1, Polr2m, Dusp10, 4930471M09Rik, Wdr20, Leng8, Trip4, Hyi, 2210408F21Rik, Cox14, Trappc12, Strip2, Dnajc18, Exosc1, Yif1a, Taf2, Vipas39, Zfp952, Tbpl1
